Organism: Rattus norvegicus
Source: miEAA, GO Annotations indirect mature

microRNAs (1):
rno-miR-30e-5p

microRNA set: smooth muscle contraction (GO:0006939)
